Organism: Homo sapiens
Source: Harmonizome dataset HMDB Metabolites of Enzymes
Set type: metabolite
Association: protein-metabolite associations by manual literature curation
Measurement: association by literature curation

Genes (34):
CPT1B LIPE APOC3 PNLIPRP2 PNPLA4 APOA5 APOA1 MOGAT1 CD36 PNPLA3 CPT2 MOGAT3 CETP CEL APOB DGAT1 LIPA PNLIP LIPF MGLL DGAT2 LPL LIPG CPT1A APOE
P4HB LIPC MOGAT2 PLB1 PNLIPRP1 APOA4 MTTP SLC27A1 CES1

Gene list: TG(18:3(9Z,12Z,15Z)/18:3(6Z,9Z,12Z)/18:4(6Z,9Z,12Z,15Z))
Link: http://www.hmdb.ca/metabolites/HMDB55261
